# ZIK1 (zinc finger protein interacting with K protein 1)

Organism: Homo sapiens
Source: ChEA3 tissue library, muscle
Content: genes co-expressed with the factor in samples of this tissue

Co-expressed genes (299):
KDM5B, FANCF, CFAP20, RNF4, ADNP2, SUCO, ZNF627, ZNF468, KPNA2, SAMTOR, MEX3C, HNRNPF, CDKN2AIP, CCNJL, NUDT11, RYBP, DIPK2A, ZNF260, FBXO33, KCNMB4, B3GNT2, CTNNB1, SS18, ZNF214, PKN2,
AKIRIN1, ZSCAN12, LDAH, ZNF211, ZNF702P, ZNF738, TDG, PPP4R1, TP53BP2, IST1, TRIM36, SCYL2, ZNF286A, CDH2, CSRP2, CDC23, TGIF2, ZNF329, WDR45B, ZNF134, KLF17, RBM4, ODC1, ARHGAP42, TLCD5,
PPP2CA, FRG2C, CAND1, AJUBA, ZC4H2, ZNF28, LDHB, DHX9, GTF2F1, ATP5PBP7, REST, MEX3A, ETV1, CCNJ, SINHCAF, CTDSPL2, SGPL1, ZNF217, NECTIN3, STARD3NL, EZR, LRRC1, FAM218A, RHPN2, ARMCX6,
ARL5B, ARMCX2, DIP2B, SPIN1, ZNF256, ZNF730, DNAJC6, ZNF845, SMARCAD1, TRIM24, CBX4, TRPC1, PTTG1IP, HS2ST1, MACROH2A2, WWC2, ZNF878, CAPRIN1, NSUN7, LUZP1, XPNPEP1, PDE10A, FRMD4B, CDCA7L, PLEKHA8,
GDI2, PTPRK, IGF2BP3, FUBP1, N4BP2, RBM12, SPTY2D1, CHD4, PKP2, TMEM167A, DIABLO, STX3, ENTPD4, FAM32A, PLAG1, TSPYL4, GOPC, MATR3, NONO, SLC8A1, ELOVL4, ALYREF, SH3GL3, ID2, ZNF12,
FAM169A, XPR1, VPS35, UBA3, TMEM183A, RHOBTB3, CDK14, B3GALNT1, TOM1L1, KDM6A, NAP1L3, MAP9, MYL6, POLR2B, RBBP6, FOXO3B, CTC-455F18.3, NAP1L1, WEE1, DNAJA1, RP11-255H23.2, MAPRE1, CTR9, FERMT1, ZNF711,
PGAM1, TBX20, ZNF551, ZBTB5, PTPRD, TRIM51HP, LEMD3, ZKSCAN7, SLC39A10, SAP30, MAGED2, RAP1GDS1, RPL7P35, PARD6G, PALM2AKAP2, TRIM49B, CCNE1, RP11-432M8.8, EIF4A3, SMARCE1, PANK3, TRIM51, GTF2B, DBR1, TRIM48,
TRIM53CP, ZNF69, NLRP4, DSP, PRAMEF14, SOX9, RP11-432M8.11, PRAMEF28P, RP11-432M8.13, PRAMEF20, RP11-60C6.5, RNMT, ZNF155, RP11-56P9.11, SIAH1, USP6NL, HNRNPCL2, FRG2B, PRAMEF12, RP11-60C6.6, FRG2EP, NT5C1B, PRR23D1, PRAMEF6, RFPL4B,
TRIM51G, DUSP12, YWHAQ, TRIM53BP, PRAMEF15, SEPTIN7, PRAMEF8, PRAMEF1, TRIM51FP, VGLL4, KDM4E, CGNL1, USP51, TRIM51BP, RP11-432M8.17, FAM90A28P, SHROOM2, RP11-432M8.9, NXPH2, ABHD13, LEUTX, DUXA, CERS6, RP11-321E2.6, SSU72L4,
MBD3L2, PRAMEF5, PNP, FRG2, IGSF3, SSU72L5, RP11-321E2.13, ZSCAN4, PRAMEF11, HNRNPCL3, ZNF280A, PTTG1, ASXL3, YWHAZ, MBD3L5, TRIM43B, RASL11B, CTB-25J19.1, NEBL, MBD3L3, TRIM51DP, HNRNPCL1, RBM15B, SLC34A2, RP11-554D14.4,
FBN2, KIF20A, CTC-512J14.5, AC011043.1, MYCN, TRIM53AP, RP11-735A19.2, ZNF93, CCNA1, PRR23D2, RP11-432M8.2, DNTT, AC004870.5, GATA4, SERINC5, ZSCAN5B, PRAMEF10, TRIM64B, C8orf33, ANLN, EFHC2, COPB1, ACTR8, SIPA1L2, CTNND1,
TRIM43, ZSCAN5DP, RP11-366M4.14, DPPA3, NECAP1, TRIM51CP, PRAMEF33, GPR161, ZC2HC1A, LEPROTL1, PCDH7, PRAMEF26, NEUROG2, AC073135.3, KHDC1P1, TRIM64, ZNF254, ZNF705EP, SSU72L2, M6PR, TRAFD1, TIGD2, SNAI1P1, LRATD2
